Elevated expression in Oocytes (cell type group)
Homo sapiens, Human Protein Atlas

Genes (558):
- LBHD2: (cell type enhanced, 4.6 nCPM)
- BPGM: (group enriched, 483.5 nCPM)
- DHX58: (cell type enhanced, 32.2 nCPM)
- C5orf58: (group enriched, 308.5 nCPM)
- FIP1L1: (cell type enhanced, 147.4 nCPM)
- HRC: (cell type enhanced, 36.8 nCPM)
- CTXND2: (cell type enhanced, 13.8 nCPM)
- ADAP1: (cell type enhanced, 285.5 nCPM)
- PLPP7: (cell type enhanced, 69.1 nCPM)
- RFESD: (cell type enhanced, 179.6 nCPM)
- TBCB: (cell type enhanced, 589.5 nCPM)
- C13orf42: (group enriched, 9.2 nCPM)
- PKD1L3: (group enriched, 179.6 nCPM)
- C6orf52 (chromosome 6 open reading frame 52): (cell type enriched, 1243.4 nCPM)
- USP50: (cell type enhanced, 156.6 nCPM)
- ZNF256: (cell type enriched, 41.4 nCPM)
- ACD: (cell type enhanced, 78.3 nCPM)
- UNC13C: (cell type enhanced, 727.6 nCPM)
- UPB1: (cell type enhanced, 221.0 nCPM)
- OR1E1: (cell type enriched, 4.6 nCPM)
- EIF1B: (cell type enhanced, 1307.8 nCPM)
- MED19: (cell type enhanced, 193.4 nCPM)
- TM2D3: (cell type enhanced, 285.5 nCPM)
- CCDC27: (group enriched, 92.1 nCPM)
- ANXA7: (cell type enhanced, 819.7 nCPM)
- FAM53B (family with sequence similarity 53 member B): (group enriched, 4.6 nCPM)
- RNF212: (cell type enhanced, 73.7 nCPM)
- CCNB1: (cell type enhanced, 294.7 nCPM)
- VRTN: (cell type enhanced, 9.2 nCPM)
- PAIP1 (poly(A) binding protein interacting protein 1): (cell type enhanced, 534.2 nCPM)
- SAP18: (cell type enhanced, 1358.5 nCPM)
- SYSRN: (cell type enriched, 41.4 nCPM)
- AAAS: (cell type enhanced, 101.3 nCPM)
- KCNT1: (cell type enhanced, 18.4 nCPM)
- CLMB: (cell type enhanced, 216.4 nCPM)
- ARHGAP45: (cell type enhanced, 184.2 nCPM)
- POLR2E: (cell type enhanced, 478.9 nCPM)
- THRSP: (group enriched, 41.4 nCPM)
- STK31: (cell type enhanced, 105.9 nCPM)
- SMARCB1 (SWI/SNF related BAF chromatin remodeling complex subunit B1): (cell type enhanced, 82.9 nCPM)
- FBLN7: (cell type enhanced, 165.8 nCPM)
- PADI6: (cell type enriched, 82.9 nCPM)
- NSG1: (cell type enhanced, 538.8 nCPM)
- GRPR: (cell type enhanced, 13.8 nCPM)
- STX8: (group enriched, 1174.3 nCPM)
- EMCN: (cell type enhanced, 244.1 nCPM)
- GSC: (cell type enhanced, 4.6 nCPM)
- CDC23: (cell type enhanced, 82.9 nCPM)
- RAE1: (cell type enhanced, 386.8 nCPM)
- ACSBG1: (cell type enhanced, 96.7 nCPM)
- OR8A1: (cell type enhanced, 4.6 nCPM)
- RPF1: (cell type enhanced, 211.8 nCPM)
- BYSL: (cell type enhanced, 59.9 nCPM)
- TMEM69 (transmembrane protein 69): (cell type enhanced, 193.4 nCPM)
- TOMM34: (cell type enhanced, 207.2 nCPM)
- TRIM60: (cell type enhanced, 18.4 nCPM)
- NEFL: (cell type enhanced, 50.7 nCPM)
- LCMT1: (cell type enhanced, 460.5 nCPM)
- NPAS1 (neuronal PAS domain protein 1): (cell type enhanced, 152.0 nCPM)
- NEUROG1: (cell type enriched, 50.7 nCPM)
- SKA3: (cell type enhanced, 27.6 nCPM)
- TBPL2: (cell type enriched, 101.3 nCPM)
- CFAP77: (cell type enhanced, 198.0 nCPM)
- C19orf67: (group enriched, 4.6 nCPM)
- ZNF416: (cell type enhanced, 18.4 nCPM)
- C4orf50: (cell type enhanced, 18.4 nCPM)
- B3GNT4: (cell type enriched, 165.8 nCPM)
- PCID2: (group enriched, 303.9 nCPM)
- VRK1: (cell type enhanced, 345.4 nCPM)
- CCNP: (cell type enhanced, 32.2 nCPM)
- SLC35F4: (cell type enhanced, 138.2 nCPM)
- NLRP5 (NLR family pyrin domain containing 5): (cell type enriched, 165.8 nCPM)
- NLRP7: (cell type enhanced, 4.6 nCPM)
- CTU2: (cell type enhanced, 64.5 nCPM)
- RTRAF: (cell type enhanced, 842.7 nCPM)
- CCNB1IP1: (cell type enhanced, 262.5 nCPM)
- ATP5MF-PTCD1: (cell type enriched, 4.6 nCPM)
- PRR36: (cell type enhanced, 18.4 nCPM)
- MED16: (cell type enhanced, 92.1 nCPM)
- NTAN1: (cell type enhanced, 92.1 nCPM)
- ESCO2: (cell type enhanced, 336.2 nCPM)
- TRAF2: (cell type enhanced, 96.7 nCPM)
- MTFR2: (cell type enriched, 175.0 nCPM)
- BOD1: (cell type enhanced, 202.6 nCPM)
- ALKBH2: (cell type enhanced, 110.5 nCPM)
- LRRC14B: (group enriched, 4.6 nCPM)
- MICALL2: (cell type enhanced, 128.9 nCPM)
- MAIP1: (cell type enhanced, 101.3 nCPM)
- CCDC169-SOHLH2: (group enriched, 18.4 nCPM)
- C1orf146: (group enriched, 59.9 nCPM)
- ADAD2: (cell type enhanced, 55.3 nCPM)
- OR2T12: (group enriched, 4.6 nCPM)
- CHRNB4: (group enriched, 152.0 nCPM)
- ELOVL2: (group enriched, 271.7 nCPM)
- C15orf61: (group enriched, 414.5 nCPM)
- UBE2T: (cell type enhanced, 133.5 nCPM)
- C1orf167: (cell type enhanced, 69.1 nCPM)
- SLC25A22: (cell type enhanced, 50.7 nCPM)
- NOP56: (cell type enhanced, 303.9 nCPM)
- AURKA: (cell type enhanced, 354.6 nCPM)
- DUXB: (cell type enhanced, 9.2 nCPM)
- HENMT1: (group enriched, 405.2 nCPM)
- RSPO2: (cell type enhanced, 188.8 nCPM)
- ERMARD: (cell type enhanced, 170.4 nCPM)
- USP45: (cell type enhanced, 234.9 nCPM)
- TRMT6: (cell type enhanced, 147.4 nCPM)
- ATAD3C: (cell type enhanced, 59.9 nCPM)
- SNX11: (cell type enhanced, 64.5 nCPM)
- UTP14A: (cell type enhanced, 82.9 nCPM)
- HJURP: (cell type enhanced, 96.7 nCPM)
- LOXL2 (lysyl oxidase like 2): (cell type enhanced, 322.4 nCPM)
- COLEC10: (cell type enhanced, 50.7 nCPM)
- FTCD (formimidoyltransferase cyclodeaminase): (group enriched, 405.2 nCPM)
- SPG21 (SPG21 abhydrolase domain containing, maspardin): (cell type enhanced, 327.0 nCPM)
- ANKRD34C: (cell type enhanced, 4.6 nCPM)
- OR6A2: (cell type enhanced, 4.6 nCPM)
- NUP62: (cell type enhanced, 4.6 nCPM)
- DEDD: (cell type enhanced, 142.8 nCPM)
- RBMX2: (cell type enriched, 405.2 nCPM)
- TUBA4B: (group enriched, 110.5 nCPM)
- HOXC9: (cell type enhanced, 13.8 nCPM)
- CRBN: (cell type enhanced, 350.0 nCPM)
- SARDH (sarcosine dehydrogenase): (group enriched, 96.7 nCPM)
- FDFT1: (cell type enhanced, 152.0 nCPM)
- P2RX2: (cell type enhanced, 4.6 nCPM)
- RAD51AP1: (cell type enhanced, 69.1 nCPM)
- NLRP4: (group enriched, 50.7 nCPM)
- RAD1: (cell type enhanced, 119.7 nCPM)
- SPC25: (group enriched, 198.0 nCPM)
- SUGT1: (cell type enhanced, 350.0 nCPM)
- KCNK9: (cell type enhanced, 73.7 nCPM)
- LRRC38: (group enriched, 87.5 nCPM)
- RHEBL1: (cell type enhanced, 27.6 nCPM)
- FUT5: (cell type enriched, 4.6 nCPM)
- MRPS28: (cell type enhanced, 96.7 nCPM)
- SPDYC: (cell type enhanced, 9.2 nCPM)
- PFDN6: (cell type enhanced, 244.1 nCPM)
- RLIG1: (group enriched, 156.6 nCPM)
- MAP4K1: (cell type enhanced, 73.7 nCPM)
- CDCA8: (cell type enhanced, 96.7 nCPM)
- PDCD5: (cell type enriched, 5788.6 nCPM)
- TACC3 (transforming acidic coiled-coil containing protein 3): (cell type enhanced, 179.6 nCPM)
- OR8G3: (group enriched, 9.2 nCPM)
- RECQL4: (cell type enhanced, 32.2 nCPM)
- PFDN4 (prefoldin subunit 4): (cell type enhanced, 331.6 nCPM)
- MYH13: (cell type enhanced, 27.6 nCPM)
- TKTL1: (group enriched, 437.5 nCPM)
- MALSU1: (cell type enhanced, 294.7 nCPM)
- NECAB2: (cell type enhanced, 27.6 nCPM)
- LHX8: (cell type enriched, 557.2 nCPM)
- OR2T35: (group enriched, 4.6 nCPM)
- CDC45: (cell type enhanced, 50.7 nCPM)
- CCNI2: (cell type enhanced, 69.1 nCPM)
- GDI2: (cell type enhanced, 851.9 nCPM)
- HEY2: (cell type enhanced, 101.3 nCPM)
- KRT36: (group enriched, 363.8 nCPM)
- VPS33B (VPS33B late endosome and lysosome associated): (cell type enhanced, 4.6 nCPM)
- RIIAD1: (cell type enhanced, 55.3 nCPM)
- ZFP64: (cell type enhanced, 124.3 nCPM)
- ZP4: (cell type enriched, 92.1 nCPM)
- IAH1: (group enriched, 718.4 nCPM)
- MSL3: (cell type enhanced, 193.4 nCPM)
- BNIP1: (cell type enhanced, 78.3 nCPM)
- VPS72 (vacuolar protein sorting 72 homolog): (cell type enhanced, 211.8 nCPM)
- DPF2: (cell type enhanced, 179.6 nCPM)
- TRIM77: (cell type enriched, 13.8 nCPM)
- REC114: (group enriched, 1335.5 nCPM)
- PIWIL3: (group enriched, 55.3 nCPM)
- TMEM243: (cell type enhanced, 469.7 nCPM)
- PPP2R3B: (cell type enhanced, 32.2 nCPM)
- NXT1: (cell type enhanced, 207.2 nCPM)
- GYG1: (group enriched, 1201.9 nCPM)
- H2BK1: (cell type enriched, 9.2 nCPM)
- PSMC3IP: (cell type enhanced, 46.1 nCPM)
- SAXO3: (group enriched, 23.0 nCPM)
- NOPCHAP1: (cell type enhanced, 225.6 nCPM)
- OR51M1: (group enriched, 27.6 nCPM)
- CMC4 (C-X9-C motif containing 4): (cell type enhanced, 18.4 nCPM)
- TEDC2: (cell type enhanced, 32.2 nCPM)
- PDCL3: (cell type enhanced, 142.8 nCPM)
- PLD6: (cell type enhanced, 59.9 nCPM)
- STAG3: (cell type enriched, 1340.1 nCPM)
- DOC2B (double C2 domain beta): (cell type enhanced, 27.6 nCPM)
- SERHL2: (cell type enhanced, 78.3 nCPM)
- MNS1: (group enriched, 262.5 nCPM)
- OOSP4B (oocyte secreted protein family member 4B): (cell type enriched, 23.0 nCPM)
- TRMT112: (cell type enhanced, 1151.3 nCPM)
- COL22A1: (cell type enhanced, 96.7 nCPM)
- NLRP2: (cell type enhanced, 32.2 nCPM)
- GSDME: (cell type enhanced, 128.9 nCPM)
- ENSG00000285471: (cell type enhanced, 13.8 nCPM)
- ENSG00000288637: (cell type enhanced, 9.2 nCPM)
- TMSB15A: (cell type enhanced, 73.7 nCPM)
- EIF4E1B: (group enriched, 92.1 nCPM)
- ZNF530: (cell type enhanced, 13.8 nCPM)
- POLE4: (cell type enhanced, 368.4 nCPM)
- CA5A: (group enriched, 27.6 nCPM)
- DDX43: (group enriched, 96.7 nCPM)
- AMIGO1 (adhesion molecule with Ig like domain 1): (cell type enhanced, 13.8 nCPM)
- RAX2: (group enriched, 32.2 nCPM)
- GLRX: (cell type enhanced, 851.9 nCPM)
- EFNA3: (cell type enhanced, 96.7 nCPM)
- GNRH2 (gonadotropin releasing hormone 2): (cell type enhanced, 4.6 nCPM)
- UNC93A: (group enriched, 36.8 nCPM)
- LDHAL6A: (cell type enriched, 327.0 nCPM)
- FAM184B (family with sequence similarity 184 member B): (cell type enhanced, 165.8 nCPM)
- SH2D4A (SH2 domain containing 4A): (cell type enhanced, 211.8 nCPM)
- NDC80: (cell type enhanced, 82.9 nCPM)
- ZNF285: (group enriched, 4.6 nCPM)
- JPH3: (cell type enhanced, 50.7 nCPM)
- MIXL1: (group enriched, 23.0 nCPM)
- C2orf76: (cell type enhanced, 175.0 nCPM)
- THAP8: (cell type enhanced, 46.1 nCPM)
- HVCN1: (cell type enhanced, 368.4 nCPM)
- IGHE: (group enriched, 23.0 nCPM)
- GEMIN2: (cell type enhanced, 73.7 nCPM)
- MAGEB1 (MAGE family member B1): (group enriched, 4.6 nCPM)
- DLX6: (cell type enhanced, 64.5 nCPM)
- OR7E24 (olfactory receptor family 7 subfamily E member 24): (cell type enriched, 64.5 nCPM)
- PITHD1 (PITH domain containing 1): (cell type enhanced, 336.2 nCPM)
- SLBP (stem-loop histone mRNA binding protein): (cell type enhanced, 419.1 nCPM)
- MISO1: (cell type enhanced, 27.6 nCPM)
- CWC15: (cell type enhanced, 552.6 nCPM)
- CIRSR: (cell type enhanced, 580.2 nCPM)
- PCCB: (cell type enhanced, 303.9 nCPM)
- RTP1: (cell type enhanced, 27.6 nCPM)
- PRR23A: (group enriched, 18.4 nCPM)
- ZNF724 (zinc finger protein 724): (cell type enhanced, 9.2 nCPM)
- REEP2: (cell type enhanced, 32.2 nCPM)
- ZNF57: (cell type enhanced, 138.2 nCPM)
- ZSCAN16: (cell type enhanced, 41.4 nCPM)
- ATG7: (cell type enhanced, 1418.4 nCPM)
- ASB6: (cell type enhanced, 59.9 nCPM)
- ZNF879: (cell type enhanced, 13.8 nCPM)
- TMEM80: (cell type enhanced, 23.0 nCPM)
- CACYBP: (cell type enhanced, 548.0 nCPM)
- PARP16: (cell type enhanced, 101.3 nCPM)
- C10orf95: (cell type enhanced, 46.1 nCPM)
- NCAPH: (cell type enhanced, 73.7 nCPM)
- NKIRAS1: (cell type enhanced, 156.6 nCPM)
- ZAR1 (zygote arrest 1): (cell type enriched, 115.1 nCPM)
- DRG1: (group enriched, 419.1 nCPM)
- NOB1: (cell type enhanced, 280.9 nCPM)
- FAM25G: (cell type enhanced, 4.6 nCPM)
- PARL: (cell type enhanced, 142.8 nCPM)
- UBXN11: (cell type enhanced, 502.0 nCPM)
- ARHGAP19: (cell type enhanced, 4.6 nCPM)
- MGAT5B: (cell type enhanced, 73.7 nCPM)
- PCYOX1L: (cell type enhanced, 27.6 nCPM)
- M1AP: (cell type enhanced, 41.4 nCPM)
- TRPC7: (cell type enhanced, 27.6 nCPM)
- AUNIP: (group enriched, 78.3 nCPM)
- ZNF662: (cell type enhanced, 13.8 nCPM)
- TLE2: (cell type enhanced, 179.6 nCPM)
- RAD51C: (cell type enhanced, 216.4 nCPM)
- GPR26 (G protein-coupled receptor 26): (cell type enhanced, 4.6 nCPM)
- FARSB: (cell type enhanced, 202.6 nCPM)
- HNF1A: (cell type enhanced, 32.2 nCPM)
- DUSP22: (cell type enhanced, 216.4 nCPM)
- TMEM50B: (cell type enhanced, 124.3 nCPM)
- FBP2: (cell type enhanced, 36.8 nCPM)
- SYCP3: (group enriched, 377.6 nCPM)
- G6PD: (cell type enhanced, 193.4 nCPM)
- PDGFRL: (cell type enhanced, 317.8 nCPM)
- SMS: (cell type enhanced, 1639.4 nCPM)
- BRIX1: (cell type enhanced, 543.4 nCPM)
- BIRC5: (cell type enhanced, 124.3 nCPM)
- DCAF4L2: (group enriched, 23.0 nCPM)
- ZNF560: (group enriched, 50.7 nCPM)
- GML: (group enriched, 41.4 nCPM)
- TDRD1: (group enriched, 96.7 nCPM)
- ERCC2: (cell type enhanced, 115.1 nCPM)
- OIP5: (cell type enhanced, 101.3 nCPM)
- WEE2: (cell type enriched, 9.2 nCPM)
- CDCA7L: (cell type enhanced, 262.5 nCPM)
- HYLS1: (group enriched, 128.9 nCPM)
- DPPA5 (developmental pluripotency associated 5): (cell type enriched, 207.2 nCPM)
- POLR2J: (cell type enhanced, 635.5 nCPM)
- RCCD1: (cell type enhanced, 96.7 nCPM)
- CKS2 (CDC28 protein kinase regulatory subunit 2): (cell type enhanced, 741.4 nCPM)
- KPNA2: (cell type enhanced, 534.2 nCPM)
- SHD: (cell type enriched, 925.6 nCPM)
- CIART: (cell type enhanced, 142.8 nCPM)
- ZWINT: (cell type enhanced, 138.2 nCPM)
- UBE2C: (cell type enhanced, 497.3 nCPM)
- PSMG4 (proteasome assembly chaperone 4): (cell type enriched, 529.6 nCPM)
- HOXC13: (cell type enhanced, 4.6 nCPM)
- CGREF1: (cell type enriched, 280.9 nCPM)
- ANKRD39: (cell type enhanced, 13.8 nCPM)
- DPRX: (cell type enhanced, 4.6 nCPM)
- ARHGEF33: (cell type enhanced, 46.1 nCPM)
- KCNA7: (cell type enhanced, 4.6 nCPM)
- PDHA1: (cell type enhanced, 690.8 nCPM)
- NSUN5: (cell type enhanced, 138.2 nCPM)
- SHISA8 (shisa family member 8): (group enriched, 271.7 nCPM)
- ZNF593: (cell type enhanced, 552.6 nCPM)
- RNF17: (group enriched, 73.7 nCPM)
- GOLGA7: (cell type enhanced, 303.9 nCPM)
- SYCP2: (cell type enhanced, 142.8 nCPM)
- FBXW12: (group enriched, 170.4 nCPM)
- BUB3: (cell type enhanced, 391.4 nCPM)
- RPA2: (cell type enhanced, 267.1 nCPM)
- EMX1: (group enriched, 119.7 nCPM)
- OR51B5: (group enriched, 23.0 nCPM)
- ZNF534: (cell type enhanced, 18.4 nCPM)
- PAM16: (cell type enhanced, 23.0 nCPM)
- SYCP2L: (cell type enhanced, 92.1 nCPM)
- C1orf53: (cell type enhanced, 64.5 nCPM)
- MTERF3: (cell type enhanced, 119.7 nCPM)
- ZP3: (cell type enriched, 2910.4 nCPM)
- SLC3A1: (cell type enhanced, 170.4 nCPM)
- STRA8: (cell type enhanced, 13.8 nCPM)
- TDRD12: (cell type enhanced, 46.1 nCPM)
- PCNA (proliferating cell nuclear antigen): (cell type enhanced, 492.7 nCPM)
- GDF9: (group enriched, 184.2 nCPM)
- DSCC1: (cell type enhanced, 78.3 nCPM)
- POU4F1: (cell type enhanced, 9.2 nCPM)
- BCORL1: (cell type enhanced, 152.0 nCPM)
- COMMD9: (cell type enhanced, 128.9 nCPM)
- WDR76: (cell type enhanced, 82.9 nCPM)
- PFDN2: (cell type enhanced, 1344.7 nCPM)
- CLDN10: (cell type enhanced, 322.4 nCPM)
- SOHLH2: (group enriched, 409.9 nCPM)
- NGB: (cell type enhanced, 13.8 nCPM)
- SASS6: (cell type enhanced, 188.8 nCPM)
- CEP295: (cell type enhanced, 156.6 nCPM)
- TRAIP: (cell type enhanced, 41.4 nCPM)
- FLOT1: (cell type enhanced, 225.6 nCPM)
- PRDM13: (group enriched, 9.2 nCPM)
- TTK: (cell type enhanced, 119.7 nCPM)
- PABPN1L: (cell type enriched, 59.9 nCPM)
- SNCB: (group enriched, 50.7 nCPM)
- FEZF2: (cell type enhanced, 13.8 nCPM)
- EIF2B1: (cell type enhanced, 138.2 nCPM)
- ZNF837: (cell type enhanced, 18.4 nCPM)
- CKS1B: (cell type enhanced, 331.6 nCPM)
- MESP1: (cell type enhanced, 170.4 nCPM)
- LENG1: (cell type enhanced, 87.5 nCPM)
- ZNF695: (cell type enhanced, 4.6 nCPM)
- LYPD1: (cell type enhanced, 175.0 nCPM)
- TLE6: (cell type enriched, 138.2 nCPM)
- TUBB8B: (group enriched, 161.2 nCPM)
- LMO1: (group enriched, 161.2 nCPM)
- RBM46: (group enriched, 133.5 nCPM)
- COPS8: (cell type enriched, 1109.8 nCPM)
- CDC25C: (cell type enhanced, 50.7 nCPM)
- TTC9C: (cell type enriched, 340.8 nCPM)
- FXN: (cell type enhanced, 13.8 nCPM)
- MYOCOS: (cell type enhanced, 96.7 nCPM)
- LIPT2: (cell type enhanced, 36.8 nCPM)
- ACTL8: (cell type enriched, 497.3 nCPM)
- IQUB: (cell type enhanced, 119.7 nCPM)
- HROB: (cell type enhanced, 36.8 nCPM)
- NDUFAF4: (cell type enhanced, 248.7 nCPM)
- SNRPB2: (cell type enhanced, 548.0 nCPM)
- GPANK1: (cell type enhanced, 41.4 nCPM)
- PAFAH1B3: (cell type enhanced, 225.6 nCPM)
- ZFAND2A: (cell type enriched, 3863.7 nCPM)
- EFCAB10: (group enriched, 529.6 nCPM)
- GMNN: (cell type enhanced, 432.9 nCPM)
- GFRA3: (group enriched, 50.7 nCPM)
- MAP7D2: (cell type enhanced, 230.3 nCPM)
- FAM9B: (cell type enhanced, 69.1 nCPM)
- SF3A3: (cell type enhanced, 331.6 nCPM)
- EXOC3L2: (cell type enhanced, 46.1 nCPM)
- ADSL: (cell type enhanced, 41.4 nCPM)
- SLC29A1: (cell type enhanced, 253.3 nCPM)
- C6orf136: (cell type enhanced, 59.9 nCPM)
- GTSF1: (group enriched, 764.4 nCPM)
- CDK7: (group enriched, 175.0 nCPM)
- MAGEB2: (group enriched, 119.7 nCPM)
- CHRNA5 (cholinergic receptor nicotinic alpha 5 subunit): (group enriched, 175.0 nCPM)
- BPIFB4: (cell type enhanced, 9.2 nCPM)
- EGFL6: (cell type enhanced, 64.5 nCPM)
- DLGAP5: (cell type enhanced, 280.9 nCPM)
- ARHGAP8: (cell type enhanced, 41.4 nCPM)
- FKBP6: (group enriched, 41.4 nCPM)
- ALX3: (cell type enhanced, 13.8 nCPM)
- KHDC3L (KH domain containing 3 like, subcortical maternal complex member): (cell type enriched, 64.5 nCPM)
- RNF167: (cell type enhanced, 285.5 nCPM)
- NLRP13: (cell type enriched, 78.3 nCPM)
- GDF6 (growth differentiation factor 6): (cell type enhanced, 4.6 nCPM)
- CCDC160: (cell type enhanced, 46.1 nCPM)
- NUP85: (cell type enhanced, 119.7 nCPM)
- KPNA7: (cell type enriched, 713.8 nCPM)
- USP18: (cell type enhanced, 59.9 nCPM)
- CHEK1: (cell type enhanced, 142.8 nCPM)
- TEX30: (cell type enhanced, 437.5 nCPM)
- RASL10A: (cell type enhanced, 55.3 nCPM)
- BSCL2: (cell type enhanced, 4.6 nCPM)
- CDC6 (cell division cycle 6): (cell type enhanced, 59.9 nCPM)
- FIGLA: (cell type enriched, 1556.5 nCPM)
- NSDHL: (cell type enhanced, 147.4 nCPM)
- NXPH4: (cell type enhanced, 13.8 nCPM)
- AKR1B1: (cell type enhanced, 686.2 nCPM)
- H1-8: (group enriched, 216.4 nCPM)
- HIPK4: (cell type enhanced, 64.5 nCPM)
- PRKD2: (cell type enhanced, 253.3 nCPM)
- FLYWCH2: (cell type enhanced, 188.8 nCPM)
- SLC39A4: (cell type enhanced, 179.6 nCPM)
- GPHA2: (cell type enhanced, 18.4 nCPM)
- DMBX1: (cell type enhanced, 4.6 nCPM)
- MDFIC2: (cell type enhanced, 4.6 nCPM)
- FAHD2B: (group enriched, 96.7 nCPM)
- PSTPIP1: (group enriched, 520.4 nCPM)
- CNRIP1: (cell type enhanced, 409.9 nCPM)
- PCARE: (cell type enhanced, 9.2 nCPM)
- PSMD10: (cell type enhanced, 156.6 nCPM)
- CLEC3A: (cell type enhanced, 4.6 nCPM)
- DCAF13: (cell type enhanced, 248.7 nCPM)
- ELAVL2: (cell type enhanced, 202.6 nCPM)
- BANF1: (cell type enhanced, 478.9 nCPM)
- HABP2: (group enriched, 82.9 nCPM)
- CACNA2D2: (cell type enhanced, 110.5 nCPM)
- NMRK2 (nicotinamide riboside kinase 2): (group enriched, 138.2 nCPM)
- PNLDC1: (cell type enriched, 280.9 nCPM)
- MTIF3: (cell type enhanced, 773.7 nCPM)
- TBC1D17: (cell type enhanced, 340.8 nCPM)
- MAD2L1: (cell type enhanced, 156.6 nCPM)
- PATL2: (cell type enhanced, 96.7 nCPM)
- THYN1: (cell type enriched, 824.3 nCPM)
- CENPH: (cell type enhanced, 290.1 nCPM)
- METTL18: (cell type enhanced, 32.2 nCPM)
- MAGEB16: (group enriched, 9.2 nCPM)
- CCT8: (cell type enhanced, 497.3 nCPM)
- FAM228A: (group enriched, 69.1 nCPM)
- TPO: (cell type enriched, 87.5 nCPM)
- POMZP3: (group enriched, 82.9 nCPM)
- HDC: (cell type enhanced, 142.8 nCPM)
- ALOXE3 (arachidonate epidermal lipoxygenase 3): (cell type enriched, 64.5 nCPM)
- GINS2: (group enriched, 423.7 nCPM)
- TLE7: (cell type enriched, 55.3 nCPM)
- RLN2: (cell type enhanced, 59.9 nCPM)
- LYRM9 (LYR motif containing 9): (cell type enhanced, 9.2 nCPM)
- UCHL1: (cell type enriched, 2030.8 nCPM)
- TUBB8 (tubulin beta 8 class VIII): (cell type enriched, 534.2 nCPM)
- SPDL1: (cell type enhanced, 87.5 nCPM)
- MOS: (cell type enhanced, 4.6 nCPM)
- RPP40: (cell type enhanced, 119.7 nCPM)
- ZNF93: (cell type enhanced, 124.3 nCPM)
- TSG101: (cell type enhanced, 580.2 nCPM)
- PRMT5: (cell type enhanced, 115.1 nCPM)
- NIF3L1: (cell type enhanced, 105.9 nCPM)
- COPS7B: (cell type enhanced, 276.3 nCPM)
- RNF114: (group enriched, 635.5 nCPM)
- FRG1: (cell type enhanced, 119.7 nCPM)
- PRKAR1B: (cell type enhanced, 386.8 nCPM)
- HERC5: (group enriched, 165.8 nCPM)
- TRMT44: (cell type enhanced, 193.4 nCPM)
- UNG: (cell type enhanced, 170.4 nCPM)
- MIS18A: (cell type enhanced, 101.3 nCPM)
- ZNF414: (group enriched, 165.8 nCPM)
- TOR3A: (cell type enhanced, 161.2 nCPM)
- NLRP11: (group enriched, 27.6 nCPM)
- CFAP96: (group enriched, 170.4 nCPM)
- ENSG00000269590: (cell type enhanced, 9.2 nCPM)
- ASMT: (cell type enhanced, 4.6 nCPM)
- NGRN: (cell type enhanced, 4.6 nCPM)
- AVEN: (cell type enriched, 428.3 nCPM)
- HCCS: (cell type enhanced, 101.3 nCPM)
- ERVK3-1: (cell type enhanced, 73.7 nCPM)
- COX16: (cell type enhanced, 124.3 nCPM)
- RUMY3: (cell type enhanced, 4.6 nCPM)
- GGH: (cell type enhanced, 336.2 nCPM)
- RPP21: (cell type enhanced, 36.8 nCPM)
- PTH2: (group enriched, 9.2 nCPM)
- PPIL1: (cell type enhanced, 87.5 nCPM)
- ZAR1L: (cell type enriched, 55.3 nCPM)
- TIMM17B: (cell type enhanced, 276.3 nCPM)
- OR1B1: (cell type enhanced, 4.6 nCPM)
- MYBPC2: (group enriched, 152.0 nCPM)
- NPM2: (cell type enhanced, 59.9 nCPM)
- CA10: (cell type enhanced, 658.5 nCPM)
- BIK: (cell type enhanced, 478.9 nCPM)
- LMOD3: (group enriched, 345.4 nCPM)
- RPN2: (cell type enhanced, 1128.2 nCPM)
- MON1A: (group enriched, 184.2 nCPM)
- NLRP14: (cell type enhanced, 9.2 nCPM)
- GFY (golgi associated olfactory signaling regulator): (cell type enriched, 18.4 nCPM)
- SGF29: (group enriched, 359.2 nCPM)
- ZFP62: (cell type enhanced, 69.1 nCPM)
- REXO2: (cell type enhanced, 1068.4 nCPM)
- PCGF1: (cell type enhanced, 50.7 nCPM)
- SVOPL: (cell type enhanced, 165.8 nCPM)
- HAPSTR2: (cell type enhanced, 4.6 nCPM)
- SYNGR3: (group enriched, 36.8 nCPM)
- NDUFA7: (group enriched, 9.2 nCPM)
- DLL3: (group enriched, 96.7 nCPM)
- TCOF1: (cell type enhanced, 161.2 nCPM)
- TLX3: (group enriched, 4.6 nCPM)
- SLC38A8: (cell type enriched, 188.8 nCPM)
- RPP30: (cell type enhanced, 299.3 nCPM)
- DPPA3: (cell type enriched, 902.6 nCPM)
- NCKIPSD: (cell type enhanced, 69.1 nCPM)
- OR8D4: (cell type enhanced, 4.6 nCPM)
- MOCS2: (cell type enhanced, 262.5 nCPM)
- ACTL6A: (cell type enhanced, 308.5 nCPM)
- COMMD7: (cell type enhanced, 4.6 nCPM)
- TMEM97 (transmembrane protein 97): (cell type enhanced, 331.6 nCPM)
- PRC1: (cell type enhanced, 55.3 nCPM)
- ELOVL3: (cell type enhanced, 18.4 nCPM)
- OR8G5: (group enriched, 36.8 nCPM)
- HPF1: (cell type enhanced, 303.9 nCPM)
- PSTK: (cell type enhanced, 124.3 nCPM)
- HOXA7: (cell type enhanced, 92.1 nCPM)
- ASF1A: (cell type enhanced, 345.4 nCPM)
- UCMA: (cell type enriched, 156.6 nCPM)
- TAF9B: (cell type enhanced, 82.9 nCPM)
- TDRKH: (cell type enhanced, 82.9 nCPM)
- RAD51: (cell type enhanced, 82.9 nCPM)
- ZNF835: (cell type enhanced, 9.2 nCPM)
- SUDS3: (cell type enhanced, 327.0 nCPM)
- CCDC59: (cell type enhanced, 331.6 nCPM)
- SGO1: (cell type enhanced, 124.3 nCPM)
- GNPDA2: (cell type enhanced, 234.9 nCPM)
- TMEM52: (cell type enhanced, 46.1 nCPM)
- GCAT: (cell type enhanced, 211.8 nCPM)
- SOX3: (group enriched, 18.4 nCPM)
- FOXL2NB: (cell type enhanced, 9.2 nCPM)
- ZP2: (group enriched, 23.0 nCPM)
- ZNF174 (zinc finger protein 174): (cell type enhanced, 9.2 nCPM)
- EPHA8: (cell type enhanced, 9.2 nCPM)
- RGS14: (cell type enhanced, 133.5 nCPM)
- CPSF4L: (cell type enhanced, 32.2 nCPM)
- NLRP8: (cell type enhanced, 9.2 nCPM)
- BCL2L10: (cell type enriched, 285.5 nCPM)
- MCM5: (cell type enhanced, 133.5 nCPM)
- SHISAL1: (cell type enhanced, 9.2 nCPM)
- HAUS8: (cell type enhanced, 78.3 nCPM)
- CCNB2: (group enriched, 336.2 nCPM)
- TFAP2D: (group enriched, 4.6 nCPM)
- CDK1: (cell type enhanced, 138.2 nCPM)
- NUP93 (nucleoporin 93): (cell type enhanced, 230.3 nCPM)
- OOSP2: (cell type enriched, 175.0 nCPM)
- THAP10: (cell type enhanced, 32.2 nCPM)
- LSM6: (cell type enhanced, 308.5 nCPM)
- WFIKKN2: (cell type enhanced, 9.2 nCPM)
- NOC4L (nucleolar complex associated 4 homolog): (cell type enhanced, 73.7 nCPM)
- SOHLH1: (group enriched, 82.9 nCPM)
- FAM241B: (cell type enhanced, 46.1 nCPM)
- DND1: (group enriched, 152.0 nCPM)
- TESMIN: (cell type enhanced, 78.3 nCPM)
- SLX9: (cell type enhanced, 175.0 nCPM)
- IZUMO1R: (cell type enriched, 4.6 nCPM)
- CRYZ: (cell type enhanced, 262.5 nCPM)
- LIPM: (cell type enhanced, 4.6 nCPM)
- CSTF1: (cell type enhanced, 101.3 nCPM)
- FOXR1 (forkhead box R1): (cell type enriched, 529.6 nCPM)
- UTP4: (cell type enhanced, 133.5 nCPM)
- KLHL35 (kelch like family member 35): (cell type enhanced, 59.9 nCPM)
- C1orf232: (group enriched, 4.6 nCPM)
- GCNT2: (group enriched, 548.0 nCPM)
- FEN1: (cell type enhanced, 4.6 nCPM)
- PHACTR3: (cell type enhanced, 152.0 nCPM)
- RIMKLA: (cell type enhanced, 179.6 nCPM)
- PDCD2L: (group enriched, 156.6 nCPM)
- NLRP9: (group enriched, 128.9 nCPM)
- VPS35L: (cell type enhanced, 594.1 nCPM)
